Organism: Homo sapiens
Source: ChEA3 tissue library, lymphatic
Content: genes co-expressed with the factor in samples of this tissue

Co-expressed genes (300):
ZNF398, AKAP11, ZNF17, ZNF207, OR11A1, TYW5, EPG5, VPS13B, RP11-162G10.1, RALGAPA1, BTBD18, ZBTB33, RALGAPB, KCNRG, CRNKL1, NUP153, RBM27, LGALS14, ZFYVE26, CEP97, ASH1L, BCAS3, FOXJ3, USP34, ZNF510,
DDHD1, KMT2C, RP11-288K12.1, RP11-231N9.1, SCAF11, PROX2, CTD-2010I16.1, RP11-177N22.2, SWT1, RP11-797H7.1, TTC34, XRN1, UBN2, ITCH, RP11-289A15.1, KPNA1, FRS2, PRP4K, PHIP, FABP2, ALMS1, SP3, CCNT2, PIK3C3, RP11-635N19.2,
SPATA32, ARFGEF1, DOP1A, MED13, NPM1P26, AC140076.1, RP11-455G16.1, ACBD5, RPS16P5, PPP1R3D, NCOA2, SLC38A1, KDM5A, PRDM7, ZNF233, ATR, CENPC, FCF1P7, DDX6, KCNJ9, WDCP, ZNF619, CNOT1, MED1, ZSCAN12,
LIG3, B3GNT4, TAS2R18P, CHD6, RAD51B, MKLN1, YBX1P8, PDS5B, NSD1, ZNF782, STAM2, RPL35AP23, CRYZP1, MON2, CDCA4P1, NEMP1, ANAPC1, PUS10, ZNF621, SP1, ZNF33A, DCAF16, RP11-144H23.2, RIMKLBP2, ICE2,
RP11-820K3.4, ZBTB37, ANGPTL7, VCPIP1, RP11-349G13.1, RP11-1174L13.2, ZNF623, RANBP2, AC011933.2, SON, RP11-317B17.4, RNF169, SMG1, RP11-665C16.1, RP11-677N16.1, SPG11, ZDHHC2, CTD-2083E4.5, ZMYND19P1, RIF1, ZNF587B, PATE4, NUP98, SENP1, C4orf17,
PDZD9, XPO4, MGA, RICTOR, PSME4, ATXN7L1, GADL1, AL590762.10, ZNF551, USP37, DHX36, RIMKLBP1, LINC02898, RP11-17P16.2, NSUN4, ZNF776, RNMT, PCNX4, TPM3P7, KANSL1, POLHP1, AC007919.19, ZNF28, VPS13D, ZNF740,
REDIC1, PLAGL2, NCOA3, KDM3B, AC096921.2, ELOCP19, RP3-366N23.4, ZBTB43, ZNF708, BCOR, ZBTB34, ZNF433, RPL13P4, PRDX3P1, KRIT1, ZBTB11, MTND5P25, CLLU1, GJB7, ATP11B, WDR20, FBXO28, PTCD2, DICER1, ATP9B,
CUZD1, RP11-18B3.2, BRAF, NIPBL, DPRXP4, ZNF493, ZNF585A, TMEM182, RAD51AP1P1, AGO1, HNRNPA1P35, RP11-950K24.2, RSBN1, LPIN1, CLASP1, TRBV18, PHC3, ERVW-1, BRD10, ZNF248, ZNF568, ZNF43, PPP1R26P1, ANKRD31, MTMR7,
RP11-382D8.3, AP1B1P1, MTCO3P44, SLC25A6P3, DDX17, SMC5, PLET1, ZNF506, RP11-1060J15.3, CHM, ZPLD1, SCAF8, COQ10BP2, OLA1P3, JMJD1C, RPS20P4, VN1R83P, BLOC1S5, FGFBP3, ARMC8, PDLIM1P4, ALX4, KAT6A, SECISBP2L, ZNF441,
TUT4, HTN3, NT5DC3, MTX3, SEC13P1, CTD-2501B8.1, USP45, AC007899.3, NIPAL3, RP11-55K22.2, HUS1, ATP5PBP1, RP4-800M22.2, CFL1P1, CARF, RPL7P17, NAA16, TRBV7-5, GS1-124K5.2, CATSPERH, PHF3, AMD1P3, LNPEP, DPP8, TNKS,
GPSM2, ANGEL2, NEFM, MTND5P33, TCEANC2, CHD2, SNRPCP4, ICE1, DCAF10, TRAV38-2DV8, RP11-330M2.3, RP1-261D10.1, CPLANE1, RP11-430L17.1, PRR14L, RPS15AP16, RP3-425P12.4, CYB5R5, COX6B1P5, ZFX, COG6, OR2D3, USP24, UBR2, MED23,
TDP1, RP11-568G11.5, MLH3, PTBP3, RALGPS1, NUFIP2, TRAJ29, SMCR8, ERC1, HELB, RP11-769N21.2, KRT8P23, ARB2BP, DMXL1, CTC-412M14.5, QRICH1, BICRAL, RP11-269G24.7, STK33, FMO8P, CDYL, RP11-330L19.2, ADAMTSL3, FNDC7, SLC4A7

Transcription factor: ZNF507 (zinc finger protein 507)
